PMC3280254-pone.0031015.s021.txt--CDK5 CDK5
Homo sapiens, Enrichr library Rummagene kinases

Study: PMC3280254
Set type: gene sets mined from supplementary tables of open-access papers
Resource: https://rummagene.com/

Genes (14):
- TGFBR1 (transforming growth factor beta receptor 1)
- TTN (titin)
- ABL1 (ABL proto-oncogene 1, non-receptor tyrosine kinase)
- FYN (FYN proto-oncogene, Src family tyrosine kinase)
- LYN (LYN proto-oncogene, Src family tyrosine kinase)
- EPHB4 (EPH receptor B4)
- PDPK1 (3-phosphoinositide dependent protein kinase 1)
- EPHB2 (EPH receptor B2)
- MAP4K2 (mitogen-activated protein kinase kinase kinase kinase 2)
- MAPK14 (mitogen-activated protein kinase 14)
- CDK5 (cyclin dependent kinase 5)
- ABL2 (ABL proto-oncogene 2, non-receptor tyrosine kinase)
- AURKA (aurora kinase A)
- PDPK2P (3-phosphoinositide dependent protein kinase 2, pseudogene)
